Organism: Mus musculus
Source: Gene Ontology annotations
Aspect: molecular function
Evidence codes: IBA biological aspect of ancestor

Genes annotated directly (1):
- Prune1: enables, IBA

GO term: exopolyphosphatase activity
Catalysis of the reaction: polyphosphate(n) + H2O = polyphosphate(n-1) + phosphate.
Identifier: GO:0004309
Parent terms: is a pyrophosphatase activity
